# 7-methylguanosine cap hypermethylation

Organism: Aspergillus nidulans FGSC A4
Source: Gene Ontology annotations
Aspect: biological process
Evidence codes: IEA electronic annotation

Hypermethylation of the 7-(mono)methylguanosine (m(7)G) cap structure at the 2' position of the guanosine residue to convert a mono-methylated cap to a 2,2,7-trimethylguanosine cap structure. This type of cap modification occurs on small nuclear RNAs (snRNAs) and small nucleolar RNAs (snoRNAs) and is dependent on prior guanine-N7 methylation.

Genes annotated directly: involved in, IEA (5):
- ANIA_01495 (putative small nuclear ribonucleoprotein SmG)
- ANIA_01802 (mRNA splicing protein SMD2)
- ANIA_02007 (putative small nuclear ribonucleoprotein SmD3)
- ANIA_06735 (mRNA splicing protein SME1)
- ANIA_10966 (small nuclear ribonucleoprotein F)

Identifier: GO:0036261
Synonyms: 2,2,7-trimethylguanosine cap formation; conversion of m(7)G to m(3)G; m(7)G cap hypermethylation; TMG cap formation
Parent terms: is a RNA methylation; is a RNA capping
